Microcephaly-polymicrogyria-corpus callosum agenesis syndrome
Homo sapiens, Orphanet rare diseases and associated genes

Microcephaly-polymicrogyria-corpus callosum agenesis syndrome is a rare, genetic, central nervous system malformation syndrome characterized by marked prenatal-onset microcephaly, severe motor delay with hypotonia, bilateral polymicrogyria, corpus callosum agenesis, ventricular dilation, small cerebellum and early lethality.

Identifier: ORPHA:171703
Parent terms: is a Syndrome with corpus callosum agenesis/dysgenesis as a major feature; is a Multiple congenital anomalies/dysmorphic syndrome-intellectual disability; is a Genetic syndrome with corpus callosum agenesis/dysgenesis as a major feature; is a Genetic multiple congenital anomalies/dysmorphic syndrome-intellectual disability

Associated genes (1):
- EOMES (eomesodermin): disease-causing germline mutation(s), PMID:17353897
